GO term: protein kinase activity
Species: Drosophila melanogaster
Database: Gene Ontology annotations
Description: Catalysis of the phosphorylation of an amino acid residue in a protein, usually according to the reaction: a protein + ATP = a phosphoprotein + ADP.
Identifier: GO:0004672
Parent terms: is a kinase activity; is a phosphotransferase activity, alcohol group as acceptor; is a catalytic activity, acting on a protein
Child terms with annotated genes: protein serine/threonine kinase activity (186); protein serine/threonine/tyrosine kinase activity (11); protein tyrosine kinase activity (42); transmembrane receptor protein kinase activity (24); histone kinase activity (8); cyclin-dependent protein kinase activity (13); protein serine kinase activity (132)
Aspect: molecular function
Evidence codes: IBA biological aspect of ancestor; IDA direct assay; IEA electronic annotation; IGI genetic interaction; IKR key residues; IMP mutant phenotype; ISS sequence or structural similarity; NAS non-traceable author statement

Genes annotated directly (37):
- ball (ballchen): enables, IDA PMID:18039935; IEA
- bon (bonus): enables, ISS
- bsk (basket): enables, IDA PMID:9224720; IEA
- bt (bent): enables, IDA PMID:7844153; IEA
- Cdc7 (Cdc7 kinase): enables, IDA (has input Mcm2) PMID:25451925; IEA
- Cdk1 (Cyclin-dependent kinase 1): enables, IDA PMID:24214341; IEA
- CG3008 (uncharacterized protein): enables, ISS
- CG31145 (uncharacterized protein): enables, ISS PMID:22900076
- Coq8 (Coenzyme Q8): enables, NAS PMID:25126050
- Doa (Darkener of apricot): enables, IDA PMID:17828581; IDA PMID:19841092; IDA PMID:7926721; IEA
- dop (drop out): enables, IMP PMID:24803657; IEA
- Eip63E (Ecdysone-induced protein 63E): enables, IDA PMID:12782278; IEA
- gek (genghis khan): enables, IDA PMID:9371783; IEA
- Gprk2 (G protein-coupled receptor kinase 2): enables, IBA
- grp (grapes): enables, IDA PMID:12172011; IEA
- hep (hemipterous): enables, IDA PMID:8521475; IEA; IBA
- hppy (happyhour): enables, IGI with FB:FBgn0290397 PMID:17253963
- lic (licorne): enables, IDA PMID:10364162; IEA
- Lk6 (Lk6 kinase): enables, IDA PMID:9044051; IEA
- lok (loki): enables, IDA PMID:12172011; IEA
- Lrrk (Leucine-rich repeat kinase): enables, IDA PMID:18701920; IEA
- MAPk-Ak2 (MAP kinase activated protein-kinase-2): enables, IDA (has input IscU; part of negative regulation of mitochondrial electron transport, NADH to ubiquinone) PMID:25204651; IEA
- mbt (mushroom bodies tiny): enables, IDA PMID:17097274
- Mos (Mos oncogene): enables, IGI with FB:FBgn0290397 PMID:17253963; IEA; IBA
- mTor (mechanistic Target of rapamycin): enables, IDA (has input fkh) PMID:29045833; IEA
- Pdk (Pyruvate dehydrogenase kinase): enables, IEA; ISS
- Pink1 (PTEN-induced putative kinase 1): enables, IDA PMID:22645651; IMP PMID:28541509; IEA
- Pkn (Protein kinase N): enables, IDA PMID:10323867; IEA
- polo (polo): enables, IDA PMID:11283617; IDA PMID:23857770; IDA PMID:8510757; IEA
- RIOK1 (RIO kinase 1): enables, ISS
- RIOK2 (RIO kinase 2): enables, IEA; ISS; IBA
- Slob (Slowpoke binding protein): enables, IDA PMID:15234468; IBA
- sqa (spaghetti-squash activator): enables, IGI with FB:FBgn0290397 PMID:17253963; IEA
- Srpk79D (Serine-arginine protein kinase at 79D): enables, IDA PMID:19851455; IEA
- Takl1 (Tak1-like 1): enables, IEA; ISS
- Tao (Tao): enables, IDA PMID:26954546
- Wnk (Wnk kinase): enables, IDA (has input fray) PMID:23797875; IEA

Genes annotated directly: enables, IEA (153):
Abl, Ack, Ack-like, Aduk, Akt, Alk, AMPKalpha, aPKC, Atg1, aurA, aurB, aux, babo, bsd, Btk, btl, Cad96Ca, CaMKI, CaMKII, Cdc2rk, cdi, Cdk12, Cdk2, Cdk4, Cdk5,
Cdk7, Cdk8, Cdk9, CG10177, CG12069, CG12147, CG1227, CG17528, CG17698, CG2577, CG3277, CG32944, CG42366, CG4629, CG4839, CG4945, CG5790, CG6800, CG7094, CG7236, CG8173, CG8565, CG9222, CG9962, CkIalpha,
CkIIalpha, Csk, dco, Ddr, Drak, Drl-2, Dsor1, Dyrk2, Dyrk3, Egfr, Eph, Erk7, Fak, FER, for, fray, fu, Gcn2, gish, Gprk1, gskt, gwl, Hipk, hop, htl,
IKKbeta, inaC, InR, Ire1, JIL-1, KP78a, KP78b, LIMK1, Lkb1, Mekk1, meng, Mkk4, mnb, Mps1, msn, Nek2, niki, ninaC, nmo, Nrk, Nuak, otk, Pak, Pak3, par-1,
Pask, Pdk1, PEK, PhKgamma, Pitslre, Pk34A, Pka-C1, Pka-C2, Pka-C3, Pkc53E, Pkc98E, Pkcdelta, PKD, Pkg21D, pll, png, Prp4k, put, Pvr, Raf, Ret, rl, Rok, Ror, S6k,
S6kII, SAK, sax, sev, sff, sgg, Shark, Sik2, Sik3, Slik, slpr, Snrk, Src42A, Src64B, SRPK, sti, Strn-Mlck, Tak1, Tcs5, Tie, tkv, Tlk, tor, trc, Tssk,
Vps15, wit, wts

Genes annotated directly: enables, IEA; IBA (7):
- Ask1 (Apoptotic signal-regulating kinase 1)
- Bub1 (Bub1 kinase)
- BubR1 (Bub1-related kinase)
- ksr (kinase suppressor of ras)
- Myt1 (Myt1)
- Takl2 (Tak1-like 2)
- wnd (wallenda)

Shown not to apply (23):
- bma (black match): enables, IKR; ISS
- CG10738 (uncharacterized protein): enables, IKR PMID:19809514
- CG1951 (uncharacterized protein): enables, IKR PMID:19809514
- CG31183 (uncharacterized protein): enables, IKR PMID:19809514
- CG3216 (uncharacterized protein): enables, IKR PMID:19809514
- CG33958 (uncharacterized protein): enables, ISS
- CG34357 (uncharacterized protein): enables, ISS
- CG4041 (uncharacterized protein): enables, IKR PMID:19809514
- CG42637 (uncharacterized protein): enables, ISS
- CG7156 (uncharacterized protein): enables, ISS; IBA
- CG8726 (uncharacterized protein): enables, IKR PMID:19809514
- dnt (doughnut on 2): enables, IKR PMID:11135307
- drl (derailed): enables, IKR PMID:11135307
- Gyc32E (Guanylyl cyclase at 32E): enables, IKR PMID:19809514
- Gyc76C (Guanylyl cyclase at 76C): enables, ISS
- Ilk (Integrin linked kinase): enables, IKR PMID:19809514
- Madm (MLF1-adaptor molecule): enables, IKR PMID:19809514
- Obsc (Obscurin): enables, IKR PMID:19809514; IDA PMID:37121260
- PAN3 (Poly(A) specific ribonuclease subunit PAN3): enables, IKR PMID:19809514
- Stlk (Ste20-like kinase): enables, IKR PMID:19809514
- trbl (tribbles): enables, ISS
- Wsck (wsck): enables, IKR PMID:19809514
- yata (yata): enables, IKR PMID:19809514

Further genes annotated to more specific terms (21):
tefu, fj, Wee1, Asator, IKKepsilon, S6KL, p38a, Nak, Haspin, mei-41, hpo, p38b, fs(1)h, p38c, nonC, tbrd-1, CASK, GckIII, Taf1, CG3631, CG31431
